Compounds and their targets, Probes & Drugs
Organism: Homo sapiens
Each line gives the genes, then the name.

CACNA1C (cellular pActivity 5.44) -> SEA0400
CACNA1C (cellular pActivity 5.46); SCN9A (biochemical pActivity 7.46; cellular pActivity 7.46) -> PD189266
CACNA1C (cellular pActivity 5.52); KCNH2 (cellular pActivity 6.33) -> K201 free base
CACNA1C (cellular pActivity 5.76); CACNA1S (inhibitor, antagonist) -> PINAVERIUM
CACNA1C (cellular pActivity 5.89) -> LEVOSEMOTIADIL
CACNA1C (cellular pActivity 6.04) -> CPU-228
CACNA1C (cellular pActivity 7.24) -> FANTOFARONE
CACNA1C (cellular pActivity 7.62) -> SR-33805A
CACNA1C (cellular pActivity 7.7); CACNA1D (cellular pActivity 7.82) -> PD128814
CACNA1C (cellular pActivity 8.05) -> IGANIDIPINE
CACNA1C (cross-linking agent; covalent) -> PD193124
CACNA1D (biochemical pActivity 4.5) -> NS-649
CACNA1D (cellular pActivity 4.33); CACNA1C (cellular pActivity 4.24) -> PD218868
CACNA1D (cellular pActivity 5.2) -> CaV1.3 antagonist-1
CACNA1D (cellular pActivity 6.03); CACNA1C (cellular pActivity 6.05) -> DHP-050
CACNA1D (cellular pActivity 7.43); CACNA1C (cellular pActivity 7.43) -> PRANIDIPINE
CACNA1D (inhibitor; biochemical pActivity 9.2) -> AZIDOPINE
CACNA1G (antagonist; biochemical pActivity 6.0) -> (2S)-6-Prenylnaringenin
CACNA1G (antagonist; biochemical pActivity 6.0); CACNA1C (antagonist) -> (-)-(R)-efonidipine
CACNA1G (biochemical pActivity 4.77); HTR3A (biochemical pActivity 5.62) -> KKHT-10608
CACNA1G (biochemical pActivity 5.04); HTR3A (biochemical pActivity 5.72) -> KKHT-10609
CACNA1G (biochemical pActivity 5.43); HTR3A (biochemical pActivity 4.94) -> KKHT-20718
CACNA1G (biochemical pActivity 5.47); HTR3A (biochemical pActivity 4.87) -> KKHT-11018
CACNA1G (biochemical pActivity 5.61); HTR3A (biochemical pActivity 5.12) -> KKHT-10318
CACNA1G (biochemical pActivity 5.68); HTR3A (biochemical pActivity 5.48) -> KKHT-10618
CACNA1G (biochemical pActivity 5.71); HTR3A (biochemical pActivity 5.24) -> KKHT-20918
CACNA1G (biochemical pActivity 5.82); HTR3A (biochemical pActivity 5.32) -> KKHT-20818
CACNA1G (blocker; biochemical pActivity 7.3; cellular pActivity 7.43); CACNA1I (blocker; biochemical pActivity 7.0; cellular pActivity 7.07); CACNA1H (blocker, modulator; biochemical pActivity 6.8; cellular pActivity 7.14) -> Ulixacaltamide
CACNA1G (blocker; drug target); CACNA1H (blocker; drug target); CACNA1I (blocker; drug target) -> PARAMETHADIONE
CACNA1G (blocker; drug target); CACNA1H (blocker; drug target); CACNA1I (blocker; drug target) -> METHSUXIMIDE
CACNA1G (cellular pActivity 4.86) -> KYS-05040
CACNA1G (cellular pActivity 5.34) -> KYS-05074
CACNA1G (cellular pActivity 5.38) -> KYS-05077
CACNA1G (cellular pActivity 5.39) -> KYS-05071
CACNA1G (cellular pActivity 5.95) -> KYS-05070
CACNA1G (cellular pActivity 5.98) -> KYS-05065
CACNA1G (cellular pActivity 6.0) -> PD184559
CACNA1G (cellular pActivity 6.0) -> KYS-05001
CACNA1G (cellular pActivity 6.02) -> KYS-05064
CACNA1G (cellular pActivity 6.2) -> KYS-05057
